Organism: Homo sapiens
Source: Enrichr library lncHUB lncRNA Co-Expression
Set type: genes whose expression correlates most with the named gene across public RNA-seq samples
Resource: https://amp.pharm.mssm.edu/lnchub/

Genes (100):
ABHD1, ABHD14A, ABHD14B, ACBD4, ANKRD13C-DT, ARIH2OS, B9D1, C10orf143, C11orf71, C14orf93, C17orf113, CCDC142, CCDC159, CCT6B, CDNF, CDPF1, CFAP68, CHCHD5, CUTA, CYB5D2, CYLC2, DALRD3, DHRS12, DNAJC30, DNAJC4,
DUSP28, EIF4EBP3, ELAC1, ENDOV, FAM221B, FHIT, FMC1, GOLGA6B, GOLGA6C, GOLGA6D, GTF2IRD2, HEMK1, HEXIM2, HINT2, HMGCL, HSD17B8, IDNK, IFTAP, INCA1, INO80B, INO80B-WBP1, KAT8, KLHDC9, LEKR1, LRRC27,
LRTOMT, LYRM9, METTL25B, MGMT, MORN1, MRPL40, MRPL53, MRPL57, MSRB2, NAA80, NDUFAF3, NICN1, NSMCE1, OCEL1, OR4K2, OR5W2, PCED1A, PEMT, PEX11G, PEX39, PIGP, PIGV, PROP1, PTGR2, SCRN2,
SIRT3, SLC35G3, SLC35G4, SMDT1, SMIM1, SPATA24, STK16, STKLD1, TAAR5, TEX54, TMEM205, TMEM225, TMEM42, TRPT1, TUT1, TZMP1, USE1, WBP1, ZCWPW1, ZMYND12, ZNF19, ZNF563, ZNF688, ZNF747, ZNF76

Set: RB1-DT
